Organism: Homo sapiens
Source: Harmonizome dataset DepMap CRISPR Gene Dependency
Set type: cell line
Association: gene-cell line associations by sensitivity of cell line to gene knockdown
Measurement: relative cell proliferation

Genes (967):
ALKAL2, SCN2B, TYR, ENG, MGAT4C, FCSK, PSD3, GLP1R, SAMTOR, HAND1, SPATA6, BTN3A3, LMX1B, HBQ1, AKAIN1, NBEAL2, CASP4, NPY5R, CACNA1B, ATE1, ZIC2, HEPHL1, AFMID, OLFM1, TMEM18,
HTR3A, TMPRSS5, LRBA, MAPK8IP3, WDR27, ADRB1, ITGB1BP1, GDPD4, CCL20, TFAP2B, ANKS3, ADAM19, DECR2, SNTG2, RHOV, ACVRL1, GBGT1, ANKK1, QSOX2, CCDC83, KCNK3, RASGEF1C, SCN11A, ACKR3, NSG2,
UNC5C, ACOT11, PTPN14, MFSD2B, COTL1, RNF175, PRSS55, DCLK2, RNF169, KIAA0513, MIOX, ART5, ARHGAP39, FAM163B, DOCK8, HDGFL1, SMARCD3, INF2, DSCAM, KLF11, C10orf88, TMEM129, SLC35D3, FLT4, ANKMY1,
ADPRHL1, LRRC30, NT5C1B, RNF125, HDAC2, PCGF3, GDF7, MYZAP, NOXRED1, MEIS1, CARD14, BTNL3, GNA14, AP1S2, ISL1, PMFBP1, FNDC3A, TTC29, ASCL3, C1QTNF8, TMEM25, TPSAB1, PHOX2A, DPYSL5, ARRDC1,
C2CD2L, TMC3, SHISA6, NR1D2, HPS6, PRDM12, SLC25A4, PRSS21, IL17REL, EDEM3, MAD1L1, PRKCE, CPQ, FOXQ1, TMEM132D, CENPU, AHNAK2, TPCN1, CLIC3, CFAP44, SLC2A6, IDH3G, CCDC183, DGKQ, SENP1,
LIPG, CLRN3, MFSD6, ZDHHC1, MSI2, LAMB3, SLC34A3, DBH, FOXJ1, EDC3, EFCAB12, MYEF2, KRTCAP3, PYHIN1, INSL5, CARHSP1, FOXE3, CADM1, GATA2, SLC30A3, ARAP1, LY6E, KCNH2, KDM3B, FBLN2,
BCL2, FBXW7, PLEKHA6, SLC16A14, PPM1E, SLC45A3, SUMF1, CDC14A, TMEM234, ACOD1, EFR3B, POMC, MYCN, HOXC12, RFX6, PPP1R37, THRSP, GPATCH2, RANBP17, COL18A1, CLDN25, KDM2B, SAMD7, CD163, MEX3B,
COMMD4, CPSF4L, DPP7, WSB2, SCUBE1, TLE4, RAB43, HASPIN, TH, MPLKIP, CHST11, FCGR3A, PDCD4, CES1, PDE6G, VSIG4, BTNL8, SLAMF6, PCDHB7, MAP10, CHST3, GATA3, ZNF408, FBXL17, MYBPH,
FRMD4B, ZWILCH, TMEM202, UPK2, MUTYH, STRADB, ANKRD34C, TMEM92, NTRK3, FAM209B, PRKG2, HTR5A, JCHAIN, HS1BP3, STXBP1, CRABP1, TSPAN32, TLNRD1, RNF43, BTBD7, ENHO, SIRPG, TTC36, ARAP3, ALG10,
PCYOX1L, MAPK12, CDH3, ASIC3, TRIM54, NOS3, DNAJC27, DENND2B, NXNL1, FAM171A2, BAIAP3, IL40, SLC25A12, FUT4, MYOZ3, PKHD1L1, ATXN1, CD300C, SLC6A19, PCDHGA12, TPO, TUBA3C, PCDH12, ALK, ACADM,
ATP6V1C2, CARD16, ERCC6L2, SLCO2A1, SDR16C5, ANKRD13C, JMJD8, ELAVL4, AK9, C5orf47, NDNF, ACOT13, HID1, TMEM120B, ATAD2B, IGFALS, SAR1A, ABHD1, CACNA1H, BRD1, SHC2, ZNF423, SECTM1, CALML3, PGAP6,
ADO, MAP2K6, TPGS1, STK25, PARVG, LCN8, ANK3, PCDHAC2, MRGPRD, CD300LF, TMEM44, MATN2, GALNT10, UNK, CENPO, DLL4, PARP1, MTCL1, INPP5B, FAM181B, C4orf51, SAXO5, CDKN1A, FLT3LG, ABRAXAS1,
CATSPERQ, FAM168A, APC2, GNA11, FCHSD2, FTSJ1, LCN15, NELL1, KIR2DL3, GRIN2B, SNX9, FOXI2, DISC1, TIGD2, WFS1, CEP170, VAT1L, PRF1, CEP350, STARD13, SELENOO, SMCO4, MEST, DNAJB8, FGFBP2,
TACR2, UCP2, SOWAHD, CAMK1, C5orf52, CNKSR3, PSG11, CENPF, MYO18B, TENM4, PGR, VLDLR, AEBP2, AKR1D1, CDK5R2, BOK, TBC1D22A, PRR23A, SCRIB, B3GNT6, C16orf90, DMRTA2, CATSPERB, SACK1C, ANKRD37,
MAN2A2, CYP1A2, PSG5, NUB1, KLHL25, SAFB, HOXA2, NONO, ASS1, ACTA1, CAMKV, RPL22L1, ACAN, ASPNAT, TMEM63A, DOC2A, LPAR1, RP2, AVP, DUSP22, PDLIM3, DNM1, GTSE1, NTAN1, PTH2R,
CFAP300, SLC38A8, IGSF23, SPRY3, ITPA, SLC60A2, PSPC1, NLRP3, LAMA5, SACK1E, SRCIN1, CEMP1, FAM43A, CEP128, LCN10, FAM9C, CSMD2, HK3, FCGR2B, ABTB2, PCDHGC3, SHOX2, MAN2B2, ZMYND11, ESPN,
GIMAP6, TMEM132B, CDC42EP4, FAM20A, GALNT8, IFT172, MYSM1, KCNK13, PROP1, GDAP1L1, PIP5K1C, BRCC3, NMNAT3, PTGER2, ZNF541, RWDD3, PGLYRP3, BEX5, PKN3, ACOT9, CIDEB, ZSWIM5, PSRC1, CACNA1S, B3GALT1,
SCARA5, LRRC51, FAT1, CCDC69, CPLX2, FGF2, TTC16, SLC16A5, GUCY1A2, HSF5, SCAMP5, ZNF672, PDE4B, ERICH3, IQSEC1, MICA, CPLX1, SDK2, ZNF250, DEPP1, AKAP12, MTRR, APBA2, STH, TNFAIP2,
BBLN, KBTBD3, ITK, ATG7, FBXO7, LRRC56, IL13, NPR1, USP35, VEZF1, ZNF84, BAG3, MDM4, MBD5, ZNF786, ACD, LCNL1, VWA8, SYNGR2, RBL2, FBXW5, TGM6, SAPCD2, EPS8L2, TMEM255A,
KCNJ15, GJC1, XDH, ABHD5, ACER1, ARSD, ENGASE, HMX1, CSRNP2, ST3GAL1, MYCBPAP, LATS1, SLC35F3, CCDC177, TRPV3, CPEB3, CDCP1, IQSEC3, SOSTDC1, OSBPL5, LRRC39, MYO7A, CSRNP3, CHST4, P2RY2,
PCSK7, UIMC1, TMEM273, AVPR1B, CLDN15, PDE8A, H4C16, SLC25A19, SESN3, ZC3H12A, MAF, WIPI2, MKI67, GPX6, ENTPD6, AGPAT2, LCN12, GAREM2, TMEM250, PTRHD1, GRIN2A, ERICH6B, TMEM52B, CHRDL2, AMIGO1,
CLEC1A, CRY1, APH1B, CEND1, GXYLT2, PTOV1, LRSAM1, HHIP, EEF2K, RNF144A, DYRK1A, CENPQ, RAB27B, MAPK9, PRSS57, NKX6-2, ASB6, CEP70, H2AC1, TMLHE, FRYL, IL18BP, SLC7A8, CELSR1, CFHR2,
RNF207, IFIT2, FCRL5, ITGB4, BCOR, GRIN2C, SCRT1, PALM3, GCAT, H4C8, LZIC, HHATL, RFLNA, HMGCLL1, WNK4, TRIM63, ZNF20, ZNF513, KCNT1, TSPAN17, ABCA2, LCE3A, IL5RA, CANT1, TRIP6,
PLXNA1, C2CD3, PPIC, RHOC, MATR3, IGF2, IL9R, NPY, CORO1A, BRD3, RADIL, LDB1, LENG9, CCDC90B, VOPP1, ZDHHC14, KAT7, HBM, BEND5, CACNA1C, PIDD1, ATP5MGL, FURIN, CMPK2, RASSF7,
NRARP, ATP9B, COL7A1, ZDHHC9, PTBP2, IRF2BP2, ABHD16B, RHBDF1, SET, H3-3B, MPP2, ADAMTSL5, ZSWIM6, RPUSD2, TENM1, KCNG4, DNAI4, PALM, PDIA2, PLXNB2, RAF1, TESMIN, DDR1, IL23A, PRR7,
DNPEP, FAM149B1, TTC21A, CCM2, MAN1B1, DFFA, SOX30, PPM1D, E2F5, NAV1, HS3ST6, BMP2K, MPDZ, CFAP91, PPM1G, APOA5, EDA, TSPAN9, TRPM5, ABCC4, SCRG1, TCAP, FGFBP1, F7, GPR50,
NXPE4, IRX4, PCDHGA10, ST6GALNAC5, KDM4D, C1orf115, TP53I3, NKG7, LRRD1, PXDN, TCEAL8, GNAO1, ARFGAP1, CPE, SLC25A47, CHRM3, DCDC2, RFNG, GPC1, ATG16L2, SIGIRR, WAPL, THBD, GGT5, ZNF669,
IL17A, SIVA1, PLCD4, SYNPO2, TMPRSS13, ERCC5, C6, LIN9, DGAT2, DOK7, HECTD3, SEL1L3, GALM, INTS13, TMEM175, SHROOM2, NAT1, DHX57, FAM149A, PECR, DCP2, SLC5A9, SLC2A14, LPL, MUC20,
LTBR, EIF3K, MID1IP1, GNG4, BEST4, PCP2, LMCD1, NAB1, TNNI1, SLITRK3, MEX3C, C12orf42, TPSG1, PNRC1, FZD2, RASAL2, CCBE1, MESP2, MAP3K21, POLR2M, LAX1, CNOT7, MYO1G, ABTB1, IFRD2,
TTLL6, TBX20, IGF1R, GGH, LRRC75B, ALS2, TNFRSF8, SLC25A51, MT1B, C1QC, WDR11, TRIM50, CC2D1A, IFNA16, PCDH15, NAA30, CACNG1, NFE2L3, TFPI2, NPBWR2, PRSS23, PLEKHH2, ADRA1D, MRGPRX2, EGFL7,
SSTR2, VTI1B, MGAT5B, ARHGAP30, KRT31, SAP130, OTUD7A, WNT7B, DLK1, ARHGAP11A, SRSF9, CMC4, ASPG, EXD3, EMILIN1, GALNT7, RBL1, KCNB2, MTF1, ABAT, COLGALT1, CIRSR, METTL22, COA4, C1orf141,
SLC66A3, NUP210, ERCC6L, PAAF1, KLRC2, MYLK4, CDIN1, KIF15, PML, ADH5, FFAR4, NSMF, KDM5A, SLC22A13, LRRC45, NPDC1, TEX264, TRPC6, TYMP, APCDD1, ADCY10, PRL, ITGA2B, ADRA2C, KRTAP9-6,
CD74, PHKA1, CCL27, RBBP7, UBA7, GLRX3, RHOBTB2, EPHA10, IRS2, EMC8, SLC25A38, GPAA1, GSDME, STX1B, ATP11A, SNAP91, IFNGR2, CSRP2, NHLRC4, ODF1, GPR88, FAT4, SLC26A4, EXPH5, CLGN,
LDHD, FBN2, BASP1, MAF1, TWSG1, INSR, PTDSS2, IHH, RHOF, OTUD5, LZTS3, ITFG2, DLGAP2, MXRA5, KMT2C, SLC67A1, SLC66A2, HPCAL1, CYP4A22, HEG1, TEDC1, IQCF3, MAFG, TSNAXIP1, MARVELD3,
LDHA, PLXNB3, ANKHD1, RBBP9, MYOG, SLC5A2, GALNT14, NME4, CALY, PTMS, UBAP2L, ME3, BHLHA9, PCDHGA2, ZEB2, C2orf72, RNASE13, C10orf67, TPCN2, ZBTB9, TGFB2, HRH2, SFTPC, CUX2, BRMS1,
SLC1A7, TUBD1, GRM6, SGO2, GABRQ, CEP152, CCNJ, ZC3H7B, PCED1A, CRIM1, LAMA4, SOX21, APOBEC3A, LIMA1, MYEOV, RPGRIP1L, TMPRSS4, AOC1, GRM1, TRANK1, GLTP, CLTB, HDIP1, COL6A1, KNTC1,
KCNA6, RBP4, INPPL1, CCL25, KIF5B, PCM1, SLIT2, CIB2, IRF6, PCGF1, TEDC2, TFAP2D, MBD4, CSRP1, ZFP28, DUSP9, F12, EEF1A2, GPX3, CYP26C1, MICOS13, CEL, TMEM235, GPC6, MBLAC1,
NISCH, SENP5, CAP2, TTC34, MYL4, MMP21, INO80C, MSX2, CNDP2, HEY1, NTPCR, HLA-A, TPMT, TANC2, NET1, NRXN3, GAA, NOXA1, WDR20, ZBTB5, NAA60, MMD2, CENPX, CYP4X1, KYAT1,
F13B, EMX2, RGS11, XAGE3, IER2, CAMKK2, VEZT, EXTL3, GIGYF2, MYH2, ROBO1, DMAC1, PI4K2A, MORC2, KLHL5, TRIM9, LIG1

Gene set: NH12
Neuroblastoma cell line (Cancer Dependency Map)
Link: https://depmap.org/portal/cell_line/ACH-001603
